# 1-phosphatidylinositol-5-phosphate 4-kinase activity

Organism: Mus musculus
Source: Gene Ontology annotations
Aspect: molecular function
Evidence codes: IBA biological aspect of ancestor; IEA electronic annotation; ISO sequence orthology; ISS sequence or structural similarity

Catalysis of the reaction: a 1-phosphatidyl-1D-myo-inositol 5-phosphate + ATP = a 1-phosphatidyl-1D-myo-inositol 4,5-bisphosphate + ADP + H+.

Genes annotated directly (3):
- Pip4k2a (phosphatidylinositol-5-phosphate 4-kinase, type II, alpha): enables, IEA; ISS; IBA; ISO
- Pip4k2b (phosphatidylinositol-5-phosphate 4-kinase, type II, beta): enables, IEA; ISS; IBA; ISO
- Pip4k2c (phosphatidylinositol-5-phosphate 4-kinase, type II, gamma): enables, IEA; ISS; IBA; ISO

Identifier: GO:0016309
Synonyms: PIP4K
Parent terms: is a phosphatidylinositol kinase activity
